Organism: Homo sapiens
Source: Gene Ontology annotations
Aspect: biological process
Evidence codes: IDA direct assay; IEA electronic annotation; ISS sequence or structural similarity

Genes annotated directly (4):
- DMD (dystrophin): involved in, IDA PMID:16000376
- PCSK1 (proprotein convertase subtilisin/kexin type 1): involved in, ISS; IEA
- PCSK5 (proprotein convertase subtilisin/kexin type 5): involved in, IDA PMID:8901832
- FURIN (furin, paired basic amino acid cleaving enzyme): involved in, IDA PMID:8262946

Further genes annotated to more specific terms (13):
- ELANE (elastase, neutrophil expressed)
- SLC1A2 (solute carrier family 1 member 2)
- KLK7 (kallikrein related peptidase 7)
- BDH2 (3-hydroxybutyrate dehydrogenase 2)
- SLC1A1 (solute carrier family 1 member 1)
- HAGH (hydroxyacylglutathione hydrolase)
- KLK5 (kallikrein related peptidase 5)
- GCLM (glutamate-cysteine ligase modifier subunit)
- GSS (glutathione synthetase)
- GGT1 (gamma-glutamyltransferase 1)
- CNDP2 (carnosine dipeptidase 2)
- GCLC (glutamate-cysteine ligase catalytic subunit)
- MGST2 (microsomal glutathione S-transferase 2)

GO term: peptide biosynthetic process
The chemical reactions and pathways resulting in the formation of peptides, compounds of 2 or more (but usually less than 100) amino acids where the alpha carboxyl group of one is bound to the alpha amino group of another. This may include the translation of a precursor protein and its subsequent processing into a functional peptide.
Identifier: GO:0043043
Synonyms: peptide anabolism; peptide biosynthesis; peptide formation; peptide synthesis
Parent terms: is a peptide metabolic process; is a biosynthetic process
Child terms with annotated genes: antimicrobial peptide biosynthetic process (3); nonribosomal peptide biosynthetic process (10)
